Ssh1 translocon complex
Aspergillus nidulans FGSC A4, Gene Ontology annotations

A translocon complex that contains a core heterotrimer of alpha, beta and gamma subunits, and may contain additional proteins (translocon-associated proteins or TRAPs); in budding yeast the core proteins are Ssh1p, Sbh2p, and Sss1p. The Ssh1 translocon complex is involved in the cotranslational pathway of protein transport across the ER membrane, and recognizes proteins bearing strongly hydrophobic signal sequences.

Identifier: GO:0071261
Parent terms: is a translocon complex
Aspect: cellular component
Evidence codes: IBA biological aspect of ancestor

Genes annotated directly (1):
- ANIA_04589 (translocon subunit SSS1): part of, IBA
